Factor: Or59b (Odorant receptor 59b)
Species: Drosophila melanogaster
Database: GTRD 18.06
Method: at least one ChIP-seq meta-cluster of the factor in the promoter, -1000 to +100 bp from the transcription start site

Bound genes (869):
snoRNA:U49:66Da Hmbs Fib lncRNA:CR44966 CG14636 CAP SuUR sloth2 CG10898 CG8389 Hexo2 puml CG2656 CG8841 Tsp42Ea CG14882 Ctl2 CNBP Tsp42El RhoGAP71E out Hs3st-A CG7656 CG17778 bun
CG5953 px CG5757 Jwa mrj RpL26 Gmd Cds CG10343 FBgn0261353 pico mrt CG10376 drn fray Bdp1 CG33155 Smg5 snoRNA:Me28S-U3344a Polr2H CG5098 CG8892 Drat Ipk2 goe
Pdrg1 lncRNA:CR44723 CG9948 CAH3 Sptz SelG TfIIA-S CG45101 zf30C Chchd2 CG2186 Rap1 CG12099 Gprk2 rdgB CG8079 D19A CG8372 jar CG3792 CG33170 tamo CG2924 nebu Chro
hid CR15345 fok RpL22 usp HmgZ swa CG7639 wrd CG8360 fl(2)d larp brwl pre-mod(mdg4)-X Atf3 Samuel CG18766 Vha16-5 CG3337 mir-4981 Gpdh1 l(1)G0320 Ip6k lig asRNA:CR44960
apt SNF4Agamma CG43102 sofe CG7632 CG12935 Mnat9 eIF3c pre-mod(mdg4)-Y SNRPG Mapmodulin CG15747 cnn CG7841 Reph Dpp10 lqfR dsd cact snoRNA:Or-aca2 CG42380 ND-B17 CG4586 CG3045 Snx3
l(3)L1231 Zfrp8 CG8249 bin3 Sk2 CG11309 Rgl asRNA:CR45804 REPTOR Dp CG14610 mars Acn Art3 CG2017 CG4049 CG18428 scaRNA:MeU1b-A234 FBgn0028336 yem eIF6 CG9641 SkpA Mtl Hsc70-4
HPS1 bark CG8034 shot aru ND-MWFE AP-2alpha Vps36 fliI lncRNA:CR44619 Doa Pex16 CG15083 NK7.1 Pino chn TRAM RpL32 Spred CG3625 SpdS CG17977 PIG-M Liprin-beta CG10098
asRNA:CR45928 CG3857 Rack1 CG10353 papi ed mbc CCHa1-R lncRNA:CR45355 Pih1D1 asRNA:CR44031 pre-mod(mdg4)-C alphaCOP amon CG7627 CG9004 FBgn0259700 BubR1 Reg-5 scaRNA:MeU5-C46 lin-52 CHMP2B Bulli Bap60 Dph1
CG7386 Dus2 CG31021 moody Try29F Pex11ab Gpat4 FBgn0026370 CG8142 CG11658 lncRNA:CR43130 mthl1 CG4860 CG13018 CG13390 bves Kpc1 mRpL41 Mrp5 Hat1 ASPP CG10165 CG13887 row sti
Sbat CG5885 CG9399 Ercc1 Calr CG11247 CHES-1-like CG13016 didum Chd1 AGO1 Dus3 RpS27 spidey CG42381 CG17646 lncRNA:CR45650 Tsp42Eg bys pkaap Rs1 CG14100 Mkp CG43658 CG15784
AANATL7 levy CG3902 RpS15Aa Mal-A5 mRpL4 RIOK1 Dys CG11267 CG42542 rdx l(3)psg2 tara Ire1 CG8353 pod1 FBgn0259705 betaTub56D lncRNA:CR42862 Incenp CG14762 Atg18a DIP2 pasi1 Nup98-96
Coq7 snoRNA:Or-aca5 Nelf-E Ent2 mir-282 lncRNA:CR44339 sowah Vha100-2 CG42260 Smyd3 FBgn0260441 CG12321 CG11964 TppII CG18809 sgg sick CG12096 Pyroxd1 CG15771 ds sff FBgn0037010 GCS2beta SLIRP2
Aef1 sloth1 Mef2 pre-mod(mdg4)-E dco Src64B Bem46 Mad CG11151 mRpL34 CG44286 Vha13 RpL34b GatA CG13901 CG5611 CG2993 CG7692 blw dpa Dic1 aop Coa8 CG3009 Uba2
FBgn0259704 CG10214 CG11857 CG12316 org-1 Polr2B Pgk bbg Alg3 CG42379 Mur2B CG33169 X11L eyg lncRNA:CR45693 CG10286 E(z) Reps Phs CG8306 CG9662 CG30159 CG4707 Btk nord
magu CG7694 Herp RpL23A CG17271 lncRNA:CR44149 CG32982 tefu CG2816 Fbxo42 Gmppa Gdap2 CG10660 CG45065 Vha55 RluA-1 CG12093 CG2698 lncRNA:CR31840 brm RhoGAP16F Atg2 CG10602 Bacc CG13933
Gbs-70E bowl PlexA Pex10 fws CG9147 PNPase aay CG1275 snoRNA:229 RpS20 SMC2 Sodh2 Edem2 lncRNA:flam CG17075 mRpS23 Alh sds22 lncRNA:CR44222 Top1 Ir60e Cox17 pre-mod(mdg4)-U snoRNA:Psi18S-1295
BEAF-32 CG8490 CG15111 Stt3A cm alien Hsp27 CG10555 lncRNA:CR44209 CG7029 Cnep1r2 RpS28b prage RpS5a Golgin97 Tapdelta Ucp4A FBgn0086031 shn Oatp30B Mrm2 CG13585 asRNA:CR44512 Trmt6 snoRNA:Me28S-G3255a
CG1602 IntS9 Tmem18 CG4645 Setx Thor FAM21 pyx CG3587 frc mRpL53 Nhe3 barc Mtch CG10747 Nup58 Polr2F ninaG CG17896 CG15098 Ac78C snoRNA:Psi28S-3327a 140up CG8036 asRNA:CR42254
Boot Unr mlt CG8320 CG31145 RpL41 Df31 sdk CG45064 NimC4 Fem-1 ph-d Kdm2 par-6 Ufc1 Fkbp14 CG4497 CG32075 Ttc1 CG4313 IntS6 lncRNA:CR46085 mRpS10 CG13921 D19B
RpS29 NC2alpha tRNA:His-GTG-1-2 Msp300 CG34231 CG32176 snoRNA:Psi28S-2562 Lamtor3 ced-6 InR CG32276 Lk6 Pi3K21B tral CG43295 P5CDh1 ebi CG6565 CG14818 lncRNA:CR42657 snoRNA:U49:66Db lncRNA:CR45668 Sfp26Ad for CG42361
Dg mus301 Adk2 Adck1 CG31368 Rpp20 eIF2Bbeta Tob gb slv Vha68-1 mtd brk SAK Syx4 Cdk12 spi Sesn Br140 Pop2 Tim17b1 Sin3A CG13631 dpr14 Deaf1
PKD COX6B MICAL-like CG14352 Vps50 Elp6 tank Ssl1 Cad96Cb CG32486 CG32243 dnc CG34140 CG1907 cold cu Cyp6u1 Vha36-1 Top2 Mnt Ing5 Z600 CG18661 lncRNA:CR46102 scat
CG4598 Atat ITP Muted elav CG8187 asRNA:CR45270 shep CG16974 Rtnl1 unc-5 CG13339 Ufsp1 MED17 E23 Dpit47 asRNA:CR43470 Cdk4 CG8132 snoRNA:Me28S-A982a MYPT-75D snoRNA:Psi28S-2949 Snapin sls PIG-G
CG7071 GstE13 CG3104 Setd3 Fibp snoRNA:Me28S-A774a RpS21 CG42360 Ptpa Nubp2 crp CG3165 CG31638 ttv Rab3GAP1 CenG1A CG42353 APP-BP1 Tina-1 CG7744 FBgn0261381 sp3 Akt CG3552 CG34126
CG10628 Uhg4 tRNA:Tyr-GTA-1-8 CG42724 ph-p Rme-8 ND-ASHI MFS10 CG2211 Nup37 Pal1 CG13919 dup CG2004 NaCP60E CG6928 CG31431 lace Pex14 Epg5 bcd CG2246 CG10237 ben CG11357
Fsn Dp1 CG15390 Kmn2 lncRNA:CR45643 mew tRNA:His-GTG-1-3 CG4199 Arl1 FBgn0259234 lncRNA:CR42794 CR33222 RpL14 CG18622 Brf CBP CG15118 CG3253 RapGAP1 garz CG43293 CG6966 CG5815 Fhos pre-mod(mdg4)-V
sut1 asRNA:CR45999 mTor CG10802 Pax ERR tty CG7099 PIG-Q CG31789 Rsbp15 CG4496 hpo RasGAP1 lncRNA:CR33218 lncRNA:CR43626 CG8788 Sry-delta CG3085 Fbw5 pre-mod(mdg4)-AE CG9743 CG13501 jigr1 tRNA:Tyr-GTA-1-7
TTLL12 Sec61alpha Kank CG3919 CG1607 CG1888 snoRNA:Me28S-A774b CG12194 Coq4 asRNA:CR44382 FucTB CG12299 Rad60 Mec2 PTPMT1 CG1785 CG17294 HemK2 sm CG30373 pre-mod(mdg4)-AD ver Lon RpS6 mRpS2
bbx Act5C sbm CG18549 Prx6a Cyt-b5 lncRNA:CR31044 lncRNA:CR44810 CG18128 Gorab CG14434 sgll CG33229 lncRNA:CR30055 CG15120 RpL7 CG5254 CG6833 Tcs5 r2d2 PolD2 PIG-F Rtel1 Gapdh2 Usp12-46
EloA ND-42 Rpn5 MRP lncRNA:CR45321 CG4440 FBgn0037636 Elp5 Rnp4F Gs2 stwl eEF1gamma wac twz eEF1alpha1 CG5535 CG7943 PIG-A CG7379 PAPLA1 CG13896 Mon1 asRNA:CR43257 grh CG10147
snoRNA:Psi18S-1275 CG11180 Daxx lncRNA:CR44867 CG5131 CG4829 CG32767 DUBAI asRNA:CR45682 JMJD6 CG42671 milt yki CG13850 Nrx-1 CG10026 Hmt4-20 Lmpt PAN3 Ns2 alc lncRNA:CR43301 AMPdeam Mic26-27 CG1142
Cchl Fer2LCH wmd Phyhd1 sea gro lncRNA:CR45168 Tnpo-SR CG5916 CG17726 CG9849 CG3609 MED4 Lpin POSH RpS4 Ugalt tun Ttc19 pigs CG6962 FBgn0035416 Brms1 Hrd3 Ripalpha
Eip75B CG1792 CG1635 CG10077 rdgC CG10479 RnrS CG32115 CG31174 Dyro CG8188 CG31808 CG10413 CngA sky chif Polr3H Rdh1 Dsp1 Ptpmeg2 rumi Tusp bs Atpalpha CG5541
lncRNA:CR43650 Tim17a2 lncRNA:CR44503 imd mts Fbxl4 lncRNA:CR43963 Ciao1 FBgn0036999 CG10375 Rbsn-5 CG3437 Lectin-galC1 nej U2af50 chb CG12643 CG2930 mRpL23 CG10804 Fer1HCH Mkk4 Nelf-A Gcn5 brat
pds5 CG2811 pre-mod(mdg4)-AB eIF4EHP CG33932 yin l(2)gd1 pre-mod(mdg4)-W Irbp18 Phf5a RabGGTb Hpf1 Shc Mppe CG7737 P5cr Acsf2 Sqor Sox14
